Organism: Rattus norvegicus
Source: Rat Genome Database disease ontology annotations
Evidence codes: ISO sequence orthology; ISS sequence or structural similarity

Genes annotated directly (11):
- Ank1 (ankyrin 1): ISO from ClinVar PMID:17576681; ISO PMID:19179303; ISO PMID:21193012; 4 more | severity, ISO PMID:14671619
- Cad (carbamoyl-phosphate synthetase 2, aspartate transcarbamylase, and dihydroorotase): ISO from CTD PMID:38827
- Dhodh (dihydroorotate dehydrogenase): ISO from CTD PMID:38827
- Epb42 (erythrocyte membrane protein band 4.2): ISO PMID:1558976
- Gpi (glucose-6-phosphate isomerase): ISO from ClinVar PMID:25741868
- Klf1 (KLF transcription factor 1): ISO PMID:20691777; ISS from MouseDO
- Rnf213 (ring finger protein 213): ISO from ClinVar PMID:25741868
- Slc4a1 (solute carrier family 4 member 1 (Diego blood group)): ISO from ClinVar PMID:10745622; ISO from CTD PMID:1378323; ISO PMID:8282779; 3 more
- Spta1 (spectrin, alpha, erythrocytic 1): ISO PMID:11920196; ISO from ClinVar PMID:15384986; ISO PMID:15384986
- Sptb (spectrin, beta, erythrocytic): ISO from ClinVar PMID:1391962; ISO from CTD PMID:19538529; ISO PMID:19538529
- Umps (uridine monophosphate synthetase): ISO from CTD PMID:38827

Further genes annotated to more specific terms (4):
- Add2 (adducin 2)
- Szt2 (SZT2 subunit of KICSTOR complex)
- Slc7a7 (solute carrier family 7 member 7)
- Tbx1 (T-box transcription factor 1)

Disease: hereditary spherocytosis
A congenital hemolytic anemia characterized by the production of red blood cells with a sphere shape, rather than the normal biconcave disk shape.
Identifier: DOID:12971
Synonyms: acholuric jaundice; chronic acholuric jaundice; congenital hemolytic jaundice; congenital spherocytic hemolytic anemia; congenital spherocytosis; Debrie's familial haemolytic disease
Parent terms: is a obstructive jaundice; is a congenital hemolytic anemia
Child terms with annotated genes: hereditary spherocytosis type 1 (4); hereditary spherocytosis type 2 (2); hereditary spherocytosis type 3 (3); hereditary spherocytosis type 4 (2); hereditary spherocytosis type 5 (1)
